intermediate stratum of r4Tr
Mus musculus, Enrichr library Allen Brain Atlas

Set type: genes expressed above or below the brain average in a brain structure
Resource: http://www.brain-map.org/

Up-regulated or higher (301):
Abca1, Acad11, Adamts14, Adamts3, Agps, Ak8, Aktip, Alkbh4, Ankrd16, Ankrd29, Ankrd55, Arhgap9, Asah2, Asb17, Atp5mf, B3galt5, Batf, Bcas1, Bche, Bcl2, Blvra, C11ORF73, C3ORF62, C5ORF47, Ca1,
Capn2, Cast, Cat, Ccdc110, Ccna2, Cd109, Cd151, Cd300c, Cdc25c, Cdk2ap1, Cdkl1, Cdx4, Cenpl, Cep290, Cgnl1, Chat, Chpf, Cisd2, Clpb, Cmpk2, Coq10a, Cpne3, Cpvl, Crygn, CST9L,
Cyb5r2, Dach2, Dcaf10, Dcun1d4, Ddx52, Ddx59, Dhrs13, Diaph1, Dipk1a, Dis3, Dis3l, Dmrt3, Dqx1, Eaf1, Eci2, Eif1ad, Elmod2, Entpd3, Epc2, Ephb2, Epm2a, Eral1, Ermp1, Esyt1, Etfrf1,
Evpl, Fam120b, Fbln7, Fbxo40, Fbxo5, Fchsd2, Fdxr, Fermt3, Fes, Fmo3, Ganc, Gem, Gga3, Glis2, Glra4, Glrx, Gmpr, Golt1a, Gpaa1, Gpc2, Gpr107, Gpr183, Gpr82, Gpsm1, Gstm3,
Gsr, Hccs, Helq, Hhatl, Hibch, Hjurp, Hmgxb4, Hoxc10, Hoxc11, Hspb2, Idua, Igsf10, Il13ra2, Il1rl1, Ing3, Ino80d, Itga2, Itga9, Jakmip2, Kbtbd3, Kcnj1, Kcnmb1, Kcnq4, Kcnrg, Khk,
KIAA0430, KIAA0586, Klhl6, Klk14, Klk7, Krt13, Krt25, Lipa, Lmod2, LOC390937, Lpcat2, Lrrc26, Lrrc27, Lrrc61, Lsg1, Lsm3, M6pr, MAGEA11, Mbnl1, Med4, Megf11, Mep1b, Mogs, Mrgprf, Mrm1,
Mrpl22, Mrpl46, Mrpl47, Mrpl54, Mrps2, Ms4a5, Mtap, Mtm1, Muc5b, Mutyh, N4bp2, Nbas, Ndufs6, Nek9, Nhlrc2, Nif3l1, Nipbl, Nkrf, Nod1, Nsmaf, Ooep, Or13g1, Or4c3, Orc1, Orc5,
P2rx5, P2rx6, P2ry2, Paqr7, Pard3b, Parp2, Parva, Pax8, Pcbp3, Peds1, Pemt, Pfn3, Phf6, Phox2b, Pias4, Pigb, Pigo, Pigz, Pkn3, Plcd4, Pms2, Polg2, Pomt1, Popdc3, Ppig,
Ppl, Ppp2r2a, Ptcd2, Qtrt2, Rabl2, Rad1, Ramac, Rasip1, Rbak, Dsc1, Recql, Rel, Rassf4, Rinl, Rnaseh2c, Robo1, Rpgrip1l, Rpp30, Rxfp2, S1pr2, Saxo6, Scamp1, Scaper, Scrn2, Sdf2,
Sec14l4, Sec31a, Sem1, Senp5, Serpine1, Sftpc, Sgca, Sgcd, Shisal2b, Six6, Sla2, Slbp, Slc27a2, Slc38a9, Slc6a4, Smad6, Spata21, Spdya, Spink5, Spr, Ssbp1, Stat3, Stk31, Surf2, Sv2c,
Syncrip, Tas1r3, Tatdn1, Tbc1d2b, Thrsp, Tigd3, Tlx1, Tm2d1, Tmem102, Tmem126b, Tmem207, Tmem81, Tmem86b, Tmem87a, Tnni1, Traf1, Trex2, Trim72, Trpv6, Tsen15, Tsks, Ttk, Ttc9c, Tti2, Tubb4a,
Tyw1, Tyw2, Ube2r2, Ube2v2, Ublcp1, Ubr1, Ufd1, Unc5cl, Vash2, Vipr2, Vsx1, Wdr59, Wdr81, Yars1, Yeats2, Zc3hc1, Zdhhc1, Zfp354b, Zfp511, Zfp654, Zmat1, Zmym1, ZNF449, ZNF454, ZNF502,
ZNF566

Down-regulated or lower (300):
Or2b11, Nt5c, Acmsd, Mcfd2, Fbp2, Lcn10, Pcdhga6, Epha2, Smtnl2, Dnase1l3, Klrb1, Tbc1d21, Krt39, Zfp551, Osbpl3, Fancc, Twsg1, Arhgap42, Tom1, Pprc1, Nt5dc3, Pf4, C7ORF25, Cd19, COMMD3-BMI1,
TAS2R16, Rbbp8, Tpsg1, Slc14a2, Scn7a, Epor, Or56a3, C1qtnf6, Lrriq4, Trat1, Zbtb8b, Zfp641, MRGPRX4, Necap2, Srpx2, Surf6, Slc6a16, Nlrp12, Fam181b, CLEC18B, C1qtnf3, Catsperg2, Dennd10, Glce, Sh3yl1,
Klf4, Igfbp1, LOC100129924, Actl7b, Rcn1, Gp9, Mpzl3, Trem1, Hpcal4, Actl9, Sema3b, Gtsf1l, C2ORF73, Haus4, Or4k2, Itga1, Or5i1, Sh3bp2, Ttll6, Nos3, Plac1, Kcng3, Lhfpl1, Ifne, Fgf6,
Pgk2, Fancb, Spink8, Utp23, Aebp1, Zpld1, OR11L1, Msl1, Lcn6, Lamp3, Bex4, C1ORF95, Osgep, Crip1, Taf6, Cpne7, Neurl2, Kdm6a, Adsl, Slc47a1, Col8a2, Slc46a2, C1qtnf2, Il22ra1, Dmbt1,
Slc66a2, Eif4enif1, Hyal1, Prr14, Dusp2, Entpd5, ZNF7, Prdm9, Krcc1, Cnot6l, Arpc2, Dnmt3l, Fsd2, Adamts8, ZNF778, Col8a1, 1700024G13Rik, C9ORF43, Garin1b, Or10c1, Nfkbil1, Unc5d, C11ORF85, Icam2, Myod1,
Il16, Ptcra, Ccr8, Pla2g3, Cdon, Suclg2, Rbm39, Slc25a38, Cldn4, Hrh2, Cbx7, Rnf2, Nek8, Tmem47, Fancl, Smtn, Tmem179b, Osr1, Eps8l2, Smagp, Susd5, Gsg1, Slc25a18, Mrgprx2, Pnliprp2,
Lhfpl2, Uggt2, Cytip, Ppie, Nox4, Sema3g, Ano2, Cyyr1, Lysmd3, Uhrf1, Zfp354a, Txndc12, Slc25a35, Zbtb8a, Rfesd, Smc1b, Adam30, Themis, Epsti1, Serpinb13, Zdhhc11, Prox1, Fos, Wdr86, Enpp3,
Gzma, Ramp2, Drd1, Lrrk2, Tmem95, Rtp2, Tnfrsf8, Hspa12b, Zdhhc23, OR5J2, Aloxe3, Pcdhga7, Msr1, Tmem119, Fer1l5, Lax1, Pou5f1, Srsf11, Sap30bp, Foxf2, Tspan10, Rassf1, Ripk4, Tmem154, Scn3b,
Sumo3, Spns3, Samd11, Cd300e, Bnip2, Slc39a1, Kcne5, Nemp2, Tfap2d, Hook1, Lgsn, Vwa3a, Pdx1, Mrpl14, Rbm4b, Msx1, Crybb2, Mcm3, Stoml3, Vax1, DEFB116, Trpc7, Trmt9b, Prg2, C16ORF96,
Arl4a, Sergef, Syt1, Dapl1, Gpx7, Exoc6, F3, Gask1b, Fxyd1, Tmem164, Unk, Cdc42ep2, Ube2z, Tent5b, Lyg1, Astn1, Fcer1g, Traf4, Fshr, Slc13a2, Hacl2, Prrc1, Slc1a3, Smad2, Meig1,
Il34, Tcp11l2, Zbtb2, Bpifa3, Pla1a, Fcgr2b, Rgs8, Gpr146, Krt7, Cybb, Cpne2, Pon2, Sytl4, Opn3, Cntnap3, Or52i2, Fbxw4, Marveld1, C3ar1, Syt8, Steap3, Nudt6, Lpar5, Hk3, Pcca,
Npff, Myo1e, Myom3, Alg3, Nod2, Maob, Nsmce4a, Edn1, Frmpd2, Npy, Nkain2, Gpr142, Cpne5, Gldc, CSHL1, Hoxb1, Slc12a7, Otud6a, Txn2, Cdc42ep4, Lama4, Slc4a1ap, INS, Xpo1, Snx33
